# Widely patent fontanelles and sutures

Organism: Homo sapiens
Source: Human Phenotype Ontology gene annotations

An abnormally increased width of the cranial fontanelles and sutures.

Genes with this phenotype in their diseases (17):
- ACE (angiotensin I converting enzyme): renal tubular dysgenesis of genetic origin (OMIM:267430)
- RBM10 (RNA binding motif protein 10): TARP syndrome (ORPHA:2886, occasional)
- LMNA (lamin A/C): Restrictive dermopathy (ORPHA:1662, very frequent)
- ZMPSTE24 (zinc metallopeptidase STE24): Restrictive dermopathy (ORPHA:1662, very frequent)
- ALPL (alkaline phosphatase, biomineralization associated): infantile hypophosphatasia (OMIM:241500)
- SETBP1 (SET binding protein 1): Schinzel-Giedion midface retraction syndrome (OMIM:269150)
- CYP27B1 (cytochrome P450 family 27 subfamily B member 1): vitamin D-dependent rickets, type 1A (OMIM:264700)
- MED12 (mediator complex subunit 12): FG syndrome type 1 (ORPHA:93932, frequent)
- POLR3A (RNA polymerase III subunit A): Wiedemann-Rautenstrauch syndrome (OMIM:264090, 7/7); Wiedemann-Rautenstrauch syndrome (ORPHA:3455, very frequent)
- AGT (angiotensinogen): renal tubular dysgenesis of genetic origin (OMIM:267430)
- VDR (vitamin D receptor): vitamin D-dependent rickets, type 2A (OMIM:277440)
- SLC34A3 (solute carrier family 34 member 3): hereditary hypophosphatemic rickets with hypercalciuria (OMIM:241530)
- MSX2 (msh homeobox 2): parietal foramina with cleidocranial dysplasia (OMIM:168550)
- CYP2R1 (cytochrome P450 family 2 subfamily R member 1): vitamin D hydroxylation-deficient rickets, type 1B (OMIM:600081)
- PEX1 (peroxisomal biogenesis factor 1): peroxisome biogenesis disorder 1A (Zellweger) (OMIM:214100)
- AGTR1 (angiotensin II receptor type 1): renal tubular dysgenesis of genetic origin (OMIM:267430)
- REN (renin): renal tubular dysgenesis of genetic origin (OMIM:267430)

Identifier: HP:0004492
Synonyms: Widely patent fontanels and sutures
Parent terms: is a Large fontanelles; is a Wide cranial sutures
